ADAMTSL1 (Homo sapiens): relations recorded in MSigDB transcription factor motif sets

ADAMTSL1 has its expression controlled by BACH1; CDX2; CRX; ETS2; FOXJ2; GATA1; JUN; LEF1; LMO2; MEF2A; MSX1; NF1; NR3C1; PAX2; PAX4; PCBP1; PGR; PITX2; POU1F1; POU2F1; SMAD4; SPZ1; SRF; ZEB1; ZNF384.